# anthranilate metabolic process (GO:0043420)

Organism: Mus musculus
Source: miEAA, GO Annotations indirect mature

microRNAs (2):
mmu-miR-194-5p, mmu-miR-741-3p
